DLX2
Homo sapiens, miEAA, NPInter mature

microRNAs (93):
hsa-miR-1-3p, hsa-miR-106a-3p, hsa-miR-1205, hsa-miR-124-3p, hsa-miR-1252-5p, hsa-miR-1255a, hsa-miR-1255b-5p, hsa-miR-1264, hsa-miR-1275, hsa-miR-1279, hsa-miR-1283, hsa-miR-1284, hsa-miR-129-2-3p, hsa-miR-1305, hsa-miR-130a-3p, hsa-miR-135a-3p, hsa-miR-142-3p, hsa-miR-143-3p, hsa-miR-146a-3p, hsa-miR-16-1-3p, hsa-miR-17-3p, hsa-miR-1914-3p, hsa-miR-193b-3p, hsa-miR-199a-3p, hsa-miR-199b-3p,
hsa-miR-203a-3p, hsa-miR-206, hsa-miR-23a-3p, hsa-miR-23b-3p, hsa-miR-299-3p, hsa-miR-300, hsa-miR-302a-3p, hsa-miR-3065-3p, hsa-miR-30a-3p, hsa-miR-30b-3p, hsa-miR-30c-1-3p, hsa-miR-30d-3p, hsa-miR-30e-3p, hsa-miR-3125, hsa-miR-3132, hsa-miR-3134, hsa-miR-3136-5p, hsa-miR-3148, hsa-miR-3163, hsa-miR-3170, hsa-miR-3173-3p, hsa-miR-3184-5p, hsa-miR-32-3p, hsa-miR-324-3p, hsa-miR-331-3p,
hsa-miR-33a-3p, hsa-miR-34a-3p, hsa-miR-34c-3p, hsa-miR-381-3p, hsa-miR-409-3p, hsa-miR-423-3p, hsa-miR-4255, hsa-miR-4272, hsa-miR-4299, hsa-miR-4302, hsa-miR-4307, hsa-miR-4328, hsa-miR-449a, hsa-miR-449b-3p, hsa-miR-450b-3p, hsa-miR-466, hsa-miR-495-3p, hsa-miR-496, hsa-miR-506-3p, hsa-miR-507, hsa-miR-509-3-5p, hsa-miR-509-3p, hsa-miR-548a-5p, hsa-miR-548c-3p, hsa-miR-548d-3p,
hsa-miR-548i, hsa-miR-548n, hsa-miR-548t-5p, hsa-miR-548w, hsa-miR-548x-3p, hsa-miR-551b-3p, hsa-miR-555, hsa-miR-557, hsa-miR-577, hsa-miR-579-3p, hsa-miR-622, hsa-miR-629-3p, hsa-miR-637, hsa-miR-656-3p, hsa-miR-7-1-3p, hsa-miR-7-2-3p, hsa-miR-888-3p, hsa-miR-95-3p
